Organism: Homo sapiens
Source: KEA3, GTEx.coexp library
Content: genes co-expressed with the kinase across GTEx samples

Co-expressed genes (300):
CABLES2, H3-5, SMG7, CLDND2, KIF21B, C12orf42, GPR137, ABCB9, EFCAB8, CSNK1G2-AS1, PDE6D, TEKTIP1, LRTOMT, CMTM1, GTSF1, SAMD15, TSNAXIP1, ACD, DRC2, HDAC4-AS1, GRK4, PRMT2IP, CXorf65, IZUMO4, APH1B,
SDK2, ZNF213, SPATA33, LRRC73, SUGP1, ZDHHC19, AURKC, MRGBP, RFPL3S, ARMH1, C16orf86, CSNK1G2, GRIK5, PHTF1, RETREG2, ATP8B3, PCP2, MYG1, TMEM191C, SEPTIN12, CCNA1, MAP1S, CCDC159, RBMXL2, ZNF653,
S100PBP, MOV10L1, FUZ, VPS9D1, SPATC1, ZFTRAF1, DBF4B, PRR19, DNAH8, SMG9, PIAS4, CFAP99, TOR2A, FAM225A, TDRD9, CATSPER2, CT75, NT5DC4, TMPO-AS1, ANKRD30BL, LOXHD1, GAS2L1P2, SLC26A8, SLX4, CIC,
C1orf94, TCAM1P, SLC22A16, DDX25, TSSK3, VRK3, SUGP2, LY6G5C, ARID3B, CCDC180, SHARPIN, ARHGAP33, GK3, CCDC42, POU5F2, CCDC136, SAXO4, TLCD3B, ZMYND10, CCDC157, JPT1, NR6A1, CNTD1, ZPBP2, CATSPERG,
FAM209B, PSME3IP1, IP6K1, SUSD3, ABHD16B, CEP131, ELOF1, LIN28B, MED26, C1orf159, MEA1, ARRDC5, RFX2, FBXO15, ABCA17P, OPRL1, JARID2-AS1, TEX22, SYCE1, TTC16, PHKG2, SLF1, CORO7, EFCAB5, KLHDC9,
IQCN, IBA57-DT, ZNF839, TLE4, CEP250, FBRS, SOFU1, KATNB1, RAE1, ZNF821, GRINA, UNC119, BSN-DT, TPTE2, SPACDR, HENMT1, DDX39A, TMEM225B, ITPRIPL1, CNGA4, SYNGR4, BRD8, STK11IP, EGLN2, DNAI7,
IFT122, ZCWPW1, FBXL13, SYCE2, CCDC13, TBC1D10B, PTDSS2, HSF5, ZNF200, LRRC37A3, LETM2, LINC02125, PCYOX1L, CFAP92, DPY19L2P2, EXOSC4, SIRPD, DNAH1, MEI1, NARF, MIR3150BHG, RPGRIP1, FAM238A, FAM209A, ZBTB48,
ARMC12, ANKRD19P, SPDYA, MARCHF11, RABIF, PROCA1, ZNF487, DRC5, ZNF746, MIR9-3HG, TMEM191A, PSENEN, GPR18, DNAJC4, LMBR1L, PRRC2A, OSBP2, CFAP184, DRC10, AZIN2, SLC2A14, ANKMY1, C11orf65, CMTM2, DRC7,
DRICH1, ODAD4, SLC22A14, AKAP8L, DCAF15, PPP1R35, BBIP1, ESS2, KCTD13, STKLD1, DYRK4, CNTRL, MEPCE, TESMIN, ATXN2L, SLC6A16, TTLL13, RSPH9, FZR1, ATG13, DNAAF11, ZMYND15, RUBCN, DNHD1, DNAH17,
NOXRED1, DNAAF8, EZHIP, DPEP3, KASH5, C5orf58, ZNF646, SCNN1D, DUSP15, PDXK, CATSPER1, EHD1, SNAPC4, UBE2S, SRPK2, CCDC154, SRSF12, SYCE3, WDR97, FAM135B, PDRG1, RNF32, LRRC37B, HDGFL2, NUP214,
LRWD1, PPP6R1, SSX2IP, NLRP7, TTC21A, PFKFB4, DUS2, CEP43, CHTF18, ARHGEF11, NPIPB6, BAP1, SLC9B1, NAA80, ZFHX2, LINC02610, NUP210L, SLC39A3, SEC61A2, TACC3, STAG3, CEP164, ACRBP, SURF2, ROPN1L,
CFAP45, LINC01191, UBBP4, LRRC27, RSPH14, FAM53C, TTLL4, IRAG1-AS1, POMT1, LRCH4, C2orf42, LEF1-AS1, STPG1, TDRD6, GGA1, FAM229A, CAPN10, RFX4, NOS2P3, TRIM17, TBPL1, C3orf62, DUSP18, TRAPPC14, GARIN1A

Kinase: STRADA (STE20 related adaptor alpha)
